# regulation of cellular response to amino acid starvation (GO:1903832)

Organism: Saccharomyces cerevisiae
Source: YeastEnrichr library GO Biological Process 2018
Set type: genes annotated to a Gene Ontology biological process

Genes (10):
GCN2 YAP7 NPR2 GIR2 GCN3 RBG2 RBG1 GCD1 NPR3 GCN4
